Organism: Homo sapiens
Source: Harmonizome dataset GeneRIF Biological Term Annotations
Set type: biological term
Association: gene-biological term associations from literature-supported statements describing functions of genes
Measurement: association by literature curation

Genes (15):
- FOXO3 (forkhead box O3)
- BMP2 (bone morphogenetic protein 2)
- PTEN (phosphatase and tensin homolog)
- CXCL8 (C-X-C motif chemokine ligand 8)
- ADCYAP1R1 (ADCYAP receptor type I)
- FOXO1 (forkhead box O1)
- TP53 (tumor protein p53)
- ADCYAP1 (adenylate cyclase activating polypeptide 1)
- EREG (epiregulin)
- CXCL12 (C-X-C motif chemokine ligand 12)
- FOXO4 (forkhead box O4)
- TGFB1 (transforming growth factor beta 1)
- STC1 (stanniocalcin 1)
- AREG (amphiregulin)
- SIRT3 (sirtuin 3)

Gene list: luteinization
The set of processes resulting in differentiation of theca and granulosa cells into luteal cells and in the formation of a corpus luteum after ovulation. (Gene Ontology, GO_0001553)
